GO term: cellular response to type I interferon
Species: Macaca mulatta
Database: Gene Ontology annotations
Description: Any process that results in a change in state or activity of a cell (in terms of movement, secretion, enzyme production, gene expression, etc.) as a result of a type I interferon stimulus. Type I interferons include the interferon-alpha, beta, delta, episilon, zeta, kappa, tau, and omega gene families.
Identifier: GO:0071357
Synonyms: cellular response to type I IFN
Parent terms: is a response to type I interferon; is a cellular response to cytokine stimulus
Child terms with annotated genes: type I interferon-mediated signaling pathway (34)
Aspect: biological process
Evidence codes: IEA electronic annotation

Genes annotated directly (1):
- IFIT1 (interferon induced protein with tetratricopeptide repeats 1): involved in, IEA

Further genes annotated to more specific terms (34):
A0A1D5RHF9, CR2, F6ZD87, F6ZD94, IFI27, IFNA10, IFNA13, IFNAR1, IFNAR2, IFNB1, IFNK, IRAK1, IRF3, IRF7, JAK1, LOC106995851, LOC694631, LOC697687, LOC709755, LOC710487, LOC710568, LOC710751, LOC711329, LOC720763, MYD88,
OAS1, OAS2, OAS3, OASL, SIN3A, STAT1, STAT2, TRIM65, TYK2
